Organism: Homo sapiens
Source: Human Reference Atlas ASCT+B tables
Organ: prostate female
References: DOI: 10.1002/path.5751

Gene markers (3):
KYNU, PIGR, SCGB3A1

Cell type: Luminal epithelia, prostate female
Located in: epithelium of female urethra
